Organism: Drosophila melanogaster
Source: Gene Ontology annotations
Aspect: biological process
Evidence codes: IDA direct assay; IEA electronic annotation; IMP mutant phenotype

Genes annotated directly (3):
- p38a (p38a MAP kinase): involved in, IMP PMID:22014527; IEA
- p38b (p38b MAP kinase): involved in, IMP PMID:22014527; IEA
- park (parkin): involved in, IDA PMID:20483372

Further genes annotated to more specific terms (2):
Egm, Vdup1

GO term: regulation of cellular response to oxidative stress
Any process that modulates the frequency, rate or extent of cellular response to oxidative stress.
Identifier: GO:1900407
Parent terms: is a regulation of cellular response to stress; is a regulation of response to oxidative stress
Regulates: regulates cellular response to oxidative stress
Child terms with annotated genes: negative regulation of cellular response to oxidative stress (2); regulation of removal of superoxide radicals (1)
